short retina rod cell outer segment
Mus musculus, Mouse Genome Informatics, Mammalian Phenotype annotations of single-gene genotypes

decreased length of the retinal rod cell outer segment

Identifier: MP:0014336
Synonyms: decreased retinal rod cell outer segment length; reduced retinal rod cell outer segment length
Parent terms: is a abnormal retina rod cell outer segment morphology; is a short photoreceptor outer segment

Genes whose perturbation gives this phenotype (13):
- Cabp4 (calcium binding protein 4): Cabp4<tm1Kpal>/Cabp4<tm1Kpal> PMID:15452577
- Chd7 (chromodomain helicase DNA binding protein 7): Chd7<Gt(S20-7E1)Sor>/Chd7<+> PMID:36343670
- Cngb1 (cyclic nucleotide gated channel beta 1): Cngb1<tm1.1Biel>/Cngb1<tm1.1Biel> PMID:15634774; Cngb1<tm1Sjpi>/Cngb1<tm1Sjpi> PMID:19339551
- Crx (cone-rod homeobox): Crx<tm1.1Smgc>/Crx<+> PMID:24516401; Crx<tm1Smgc>/Crx<+> PMID:24516401
- Cyp4v3 (cytochrome P450, family 4, subfamily v, polypeptide 3): Cyp4v3<em1Xsu>/Cyp4v3<em1Xsu> PMID:35230417
- Elovl4 (ELOVL fatty acid elongase 4): Elovl4<tm1Sie>/Elovl4<+> PMID:16877435; Elovl4<tm1Rayy>/Elovl4<+> PMID:17003453
- Gnat1 (G protein subunit alpha transducin 1): Gnat1<tm1Clma>/Gnat1<tm1Clma> PMID:11095744
- Grk1 (G protein-coupled receptor kinase 1): Grk1<tm1Citb>/Grk1<tm1Citb> PMID:10097103
- Mef2d (myocyte enhancer factor 2D): Mef2d<tm1.2Tfur>/Mef2d<tm1.2Tfur> PMID:25757744
- Pde6d (phosphodiesterase 6D, cGMP-specific, rod, delta): Pde6d<tm1.1Wbae>/Pde6d<tm1.1Wbae> PMID:17496142
- Rdh12 (retinol dehydrogenase 12): Rdh12<tm1Kpal>/Rdh12<tm1Kpal> PMID:17032653
- Rho (rhodopsin): Rho<tm2Jlem>/Rho<tm2Jlem> PMID:15851469; Rho<tm1.1Kpal>/Rho<+> PMID:21224384
- Stra6 (stimulated by retinoic acid gene 6): Stra6<tm1.1Jvli>/Stra6<tm1.1Jvli> PMID:24852372
